Organism: Rattus norvegicus
Source: Rat Genome Database disease ontology annotations
Evidence codes: ISO sequence orthology

Genes annotated directly (3):
- C1h19orf12 (similar to human chromosome 19 open reading frame 12): ISO from ClinVar PMID:25741868
- Coasy (Coenzyme A synthase): ISO from ClinVar PMID:17576681
- Pla2g6 (phospholipase A2 group VI): ISO from CTD; ISO from OMIM; ISO from ClinVar PMID:16199547

Disease: neurodegeneration with brain iron accumulation 2B
A neurodegeneration with brain iron accumulation that has material basis in autosomal recessive inheritance of mutation in the PLA2G6 gene on chromosome 22q13.1.
Identifier: DOID:0110736
Synonyms: atypical neuroaxonal dystrophy; NBIA2B; Neurodegeneration With Brain Iron Accumulation, PLA2G6-Related
Parent terms: is a autosomal recessive disease; is a neurodegeneration with brain iron accumulation
